# Nr2f6 (nuclear receptor subfamily 2, group F, member 6)

Organism: Mus musculus
Source: RegNetwork

Targets (33):
- Esr2 (estrogen receptor 2 (beta))
- Esrrb (estrogen related receptor, beta)
- Esrrg (estrogen-related receptor gamma)
- Gtf2a1 (general transcription factor II A, 1)
- Hnf4a (hepatic nuclear factor 4, alpha)
- Med1 (mediator complex subunit 1)
- Nkx2-1 (NK2 homeobox 1)
- Nr0b1 (nuclear receptor subfamily 0, group B, member 1)
- Nr0b2 (nuclear receptor subfamily 0, group B, member 2)
- Nr1d1 (nuclear receptor subfamily 1, group D, member 1)
- Nr1d2 (nuclear receptor subfamily 1, group D, member 2)
- Nr1h3 (nuclear receptor subfamily 1, group H, member 3)
- Nr1h4 (nuclear receptor subfamily 1, group H, member 4)
- Nr1i2 (nuclear receptor subfamily 1, group I, member 2)
- Nr1i3 (nuclear receptor subfamily 1, group I, member 3)
- Nr2c2ap (nuclear receptor 2C2-associated protein)
- Nr2e1 (nuclear receptor subfamily 2, group E, member 1)
- Nr4a1 (nuclear receptor subfamily 4, group A, member 1)
- Nr4a2 (nuclear receptor subfamily 4, group A, member 2)
- Nr5a1 (nuclear receptor subfamily 5, group A, member 1)
- Nr5a2 (nuclear receptor subfamily 5, group A, member 2)
- Nrbf2 (nuclear receptor binding factor 2)
- Ppard (peroxisome proliferator activator receptor delta)
- Pparg (peroxisome proliferator activated receptor gamma)
- Rarg (retinoic acid receptor, gamma)
- Rasd1 (RAS, dexamethasone-induced 1)
- Rorc (RAR-related orphan receptor gamma)
- Rxra (retinoid X receptor alpha)
- Rxrb (retinoid X receptor beta)
- Sp7 (Sp7 transcription factor 7)
- Thrb (thyroid hormone receptor beta)
- Vdr (vitamin D (1,25-dihydroxyvitamin D3) receptor)
- Zfp111 (zinc finger protein 111)
